NRL (neural retina leucine zipper)
Homo sapiens, ChEA3 tissue library, liver

Content: genes co-expressed with the factor in samples of this tissue

Co-expressed genes (300):
KCNK13 GEMIN8P4 MAP2K4P1 EFCC1 EEF1B2P3 ARL4AP2 RP11-351O1.3 FAM180A RP11-163O19.8 TCF15 MTND1P22 RPL9P31 CYP3A51P ROM1 CH17-124M20.1 RP11-700P18.2 UBE2V1P11 GGTLC1 RPL3P13 RP11-63K6.4 DNASE2B OR52B3P RP4-706A16.3 CRYBA1 EIF4BP4
RPL39P34 OR4F8P DBIP2 RP11-146F11.2 RPL5P21 AC009474.2 HMGA1P5 RP11-51L5.2 AC079325.5 LDHAL6DP SPATA2L BCAS2P1 RPL12P12 TPT1P6 RP11-585F1.8 RP13-228J13.5 PITX3 RP11-419N10.5 AC006026.1 AC092610.12 RP11-746M1.8 RPL23AP41 PPP1R2P6 RP11-565J7.1 MTND3P21
RPL36AP43 OR1F12P RP11-471L13.3 ESX1 DCLRE1CP1 TMSB4XP1 RPS3AP5 AP000349.1 AP000349.2 BRAFP1 KRTAP5-5 RP5-1052I5.2 RPL5P28 HNRNPA1P63 TREX2 UTF1 RP11-434H6.2 U51561.1 CTB-47B8.1 P2RX3 AC108448.2 RP11-392E22.3 PGBD3 KCNK7 TPT1P7
RPSAP61 MRRFP1 RP11-611O2.2 RP13-672B3.2 RP11-386I14.2 YAE1 RP11-130L8.3 ATF4P3 DGKZP1 SCT OR52T1P COQ6 GPR26 PHF5A EIF5AP4 IGHVII-44-3 LRRC9 FUNDC2P4 PSMF1 KRT18P50 DMRTC1 GMPSP1 CCL1 DNAJC30 TRBV4-1
RP11-147K6.1 DHRS4L2 SERBP1P1 SIRT3 ZNRD2 RP11-26H16.4 GALP CYP1D1P RP11-416A17.1 ADH5P4 NARS2 RP11-468E2.6 IGLJ1 BX842568.2 CABCOCO1 AC079741.2 RP11-20O24.4 STRA8 RP11-730A19.7 C1QTNF4 POLR3F OR52U1P CMC4 ST13P13 CHADL
RPS26P8 RPL5P27 RP11-139K1.2 BTNL2 ATP5MC2P4 SGCA CTD-2514C3.1 NHLRC1 RPSAP70 RP11-1074O12.1 MRPL23 AC007327.6 RPL3P4 GTF2IP5 PTGES3P1 KAT5 RNF126P1 GJD3 HSPB1P2 CNN2P9 RP11-14K2.1 PECR MTCP1 INSM2 ADGRB3
DPRXP3 RP11-159H22.1 RPL5P12 RP11-152F13.10 GNG5B PM20D1 AC010878.3 PET117 BCL7B RPL5P10 ENSAP2 RP11-446E24.4 TXNP5 C19orf18 PRSS44P CTU2 IL1RAPL2 HRAS MTND6P24 DEFT1P C17orf67 PNMA6A ABC12-47964100C23.1 CYP51A1P2 CTC-340A15.1
RP11-259G18.1 RPF1 RP11-613M10.9 BUD13 RPS24P12 OR7E100P TMIE MEOX2 CIMAP1C RP1-159M24.1 RAC1P3 RP4-781L3.1 ACOT4 ZDHHC19 C6orf52 CTD-2022H16.3 ZCCHC3 CTD-2540L5.9 RP9 DTD2 NAA20 RP11-467I20.3 GPR3 CHST7 ANKRD34B
TRBJ2-6 RP11-1042B17.1 RP11-357K9.2 BANF1P1 EAPP NEURL2 RP11-75A9.3 ZNF511 SNRPEP4 F10 RPL15P2 AC006195.2 MTATP6P11 RP1-223H12.5 RPL36AP13 RP13-128O4.3 DUSP8 HAUS7 CTB-159G17.4 CLP1 RP11-458F8.1 RP11-397E7.1 FOXA2 CFAP61 TPK1
KRTAP5-1 RPL5P5 AANAT AP000687.1 RP11-1021N1.1 RP11-849F2.10 CRNKL1 UFSP1 RPS4XP20 ZSCAN1 PAK1IP1 TAF5 TTLL11 SUGCT RP5-1132H15.3 AC005086.3 SOWAHD SEPTIN7P5 RPL5P3 SETP17 RP11-61N20.3 MAJIN FCF1P7 SPDYE17 RNASEH2C
NUS1P1 AC013404.1 SFMBT1 EMILIN3 RPL4P6 RPL18AP3 RP5-1163L11.2 CTC-360J11.4 AC008155.1 HESX1 DPY19L2P4 ANO7 RPS19BP1 ARTN AC016734.2 SLC25A5P2 RP11-109N23.1 RP11-84C10.1 CHRNA10 RP11-568A7.1 NFKBIL1 ZNF653 TIMM29 RPS20P14 WI2-1896O14.1
FMC1 RFXAP SPACA5 JTBP1 COX6A1P3 RP11-330H6.5 RP11-1029M24.1 PAICSP5 TRBV5-1 VPS37D DNAAF2 IMMP2L EEFSEC CNTF COA4 PLP1 GPR62 RPL7AP6 UBQLNL CARMIL3 RHOQP1 RP11-481H12.1 RP11-343B22.2 RPRML RP11-80H5.5
